Fuchs endothelial corneal dystrophy ORPHA:98974
Homo sapiens, Enrichr library Orphanet Augmented 2021

Set type: genes associated with a disease
Resource: http://www.orphadata.org/

Genes (105):
- ABCA8 (ATP binding cassette subfamily A member 8)
- ABCA9 (ATP binding cassette subfamily A member 9)
- ABI3BP (ABI family member 3 binding protein)
- ADAM33 (ADAM metallopeptidase domain 33)
- ADAMTS4 (ADAM metallopeptidase with thrombospondin type 1 motif 4)
- ADAMTS5 (ADAM metallopeptidase with thrombospondin type 1 motif 5)
- ADGRL4 (adhesion G protein-coupled receptor L4)
- AEBP1 (AE binding protein 1)
- AGBL1 (AGBL carboxypeptidase 1)
- AKT3 (AKT serine/threonine kinase 3)
- ANGPTL2 (angiopoietin like 2)
- ANK2 (ankyrin 2)
- ARHGAP31 (Rho GTPase activating protein 31)
- ARL10 (ARF like GTPase 10)
- ARMCX4 (armadillo repeat containing X-linked 4)
- BGN (biglycan)
- BNC2 (basonuclin zinc finger protein 2)
- C1QTNF5 (C1q and TNF related 5)
- CALCRL (calcitonin receptor like receptor)
- CALHM5 (calcium homeostasis modulator family member 5)
- CCDC80 (coiled-coil domain containing 80)
- CCDC88A (coiled-coil and HOOK domain protein 88A)
- CDH11 (cadherin 11)
- CDH13 (cadherin 13)
- CNRIP1 (cannabinoid receptor interacting protein 1)
- COL1A2 (collagen type I alpha 2 chain)
- COL6A3 (collagen type VI alpha 3 chain)
- COL8A1 (collagen type VIII alpha 1 chain)
- COL8A2 (collagen type VIII alpha 2 chain)
- COLEC12 (collectin subfamily member 12)
- COX7A1 (cytochrome c oxidase subunit 7A1)
- DCN (decorin)
- DDR2 (discoidin domain receptor tyrosine kinase 2)
- DKK3 (dickkopf Wnt signaling pathway inhibitor 3)
- DNAAF9 (dynein axonemal assembly factor 9)
- EBF1 (EBF transcription factor 1)
- EFEMP2 (EGF-like fibulin extracellular matrix protein 2)
- ELN (elastin)
- FAP (fibroblast activation protein alpha)
- FBN1 (fibrillin 1)
- FGF14 (fibroblast growth factor 14)
- FIBIN (fin bud initiation factor homolog)
- FILIP1L (filamin A interacting protein 1 like)
- FLRT2 (fibronectin leucine rich transmembrane protein 2)
- GALNT15 (polypeptide N-acetylgalactosaminyltransferase 15)
- GREM1 (gremlin 1, DAN family BMP antagonist)
- HOOK3 (hook microtubule tethering protein 3)
- ISLR (immunoglobulin superfamily containing leucine rich repeat)
- ITGA11 (integrin subunit alpha 11)
- JAM2 (junctional adhesion molecule 2)
- KIAA1755 (KIAA1755)
- LAMA2 (laminin subunit alpha 2)
- LAMA4 (laminin subunit alpha 4)
- LDB2 (LIM domain binding 2)
- LHFPL6 (LHFPL tetraspan subfamily member 6)
- MAGI2 (membrane associated guanylate kinase, WW and PDZ domain containing 2)
- MAP1A (microtubule associated protein 1A)
- MEDAG (mesenteric estrogen dependent adipogenesis)
- MMP2 (matrix metallopeptidase 2)
- NAV1 (neuron navigator 1)
- NEGR1 (neuronal growth regulator 1)
- NOX4 (NADPH oxidase 4)
- NTM (neurotrimin)
- PAMR1 (peptidase domain containing associated with muscle regeneration 1)
- PCDH18 (protocadherin 18)
- PDGFRA (platelet derived growth factor receptor alpha)
- PDGFRB (platelet derived growth factor receptor beta)
- PEAK1 (pseudopodium enriched atypical kinase 1)
- PODN (podocan)
- POSTN (periostin)
- PREX2 (phosphatidylinositol-3,4,5-trisphosphate dependent Rac exchange factor 2)
- PRRX1 (paired related homeobox 1)
- QKI (QKI, KH domain containing RNA binding)
- RBMS3 (RNA binding motif single stranded interacting protein 3)
- RFTN2 (raftlin family member 2)
- RHOJ (ras homolog family member J)
- RUFY3 (RUN and FYVE domain containing 3)
- RUNX1T1 (RUNX1 partner transcriptional co-repressor 1)
- SFRP4 (secreted frizzled related protein 4)
- SGCD (sarcoglycan delta)
- SGIP1 (SH3GL interacting endocytic adaptor 1)
- SHROOM4 (shroom family member 4)
- SLC4A11 (solute carrier family 4 member 11)
- SLIT3 (slit guidance ligand 3)
- SPARC (secreted protein acidic and cysteine rich)
- SSC5D (scavenger receptor cysteine rich family member with 5 domains)
- SSPN (sarcospan)
- STARD9 (StAR related lipid transfer domain containing 9)
- SYNE1 (spectrin repeat containing nuclear envelope protein 1)
- SYNPO2 (synaptopodin 2)
- SYT11 (synaptotagmin 11)
- TCF4 (transcription factor 4)
- TEK (TEK receptor tyrosine kinase)
- TENM4 (teneurin transmembrane protein 4)
- THBS2 (thrombospondin 2)
- THY1 (Thy-1 cell surface antigen)
- TMEM119 (transmembrane protein 119)
- TTC28 (tetratricopeptide repeat domain 28)
- VSTM4 (V-set and transmembrane domain containing 4)
- ZBTB20 (zinc finger and BTB domain containing 20)
- ZEB1 (zinc finger E-box binding homeobox 1)
- ZEB2 (zinc finger E-box binding homeobox 2)
- ZNF385D (zinc finger protein 385D)
- ZNF521 (zinc finger protein 521)
- ZNF532 (zinc finger protein 532)
